# positive regulation of antigen receptor-mediated signaling pathway

Organism: Macaca mulatta
Source: Gene Ontology annotations
Aspect: biological process
Evidence codes: IEA electronic annotation

Any process that activates or increases the frequency, rate or extent of signaling pathways initiated by the cross-linking of an antigen receptor on a B- or T cell.

Genes annotated directly (1):
- PTPRC (protein tyrosine phosphatase receptor type C): involved in, IEA

Further genes annotated to more specific terms (20):
BCL10 CARD11 CCR7 CD226 CD28 CD80 CD81 CD86 FOXP1 IKBKG KCNN4 NECTIN2 NFAM1 PRKCH PRKD2 STAP1 TAOK3 TESPA1 TRAT1 UBR2

Identifier: GO:0050857
Synonyms: positive regulation of antigen receptor mediated signalling pathway; up regulation of antigen receptor-mediated signaling pathway; up-regulation of antigen receptor-mediated signaling pathway; upregulation of antigen receptor-mediated signaling pathway
Parent terms: is a positive regulation of signal transduction; is a positive regulation of immune response; is a regulation of antigen receptor-mediated signaling pathway
Regulates: positively regulates antigen receptor-mediated signaling pathway
Child terms with annotated genes: positive regulation of B cell receptor signaling pathway (5); positive regulation of T cell receptor signaling pathway (16)
